Organism: Mus musculus
Source: miEAA, miRPathDB GO Biological process mature

microRNAs (2):
mmu-miR-713, mmu-miR-509-5p

microRNA set: regulation of transcription involved in G1/S transition of mitotic cell cycle
